# DNMT3A

Organism: Homo sapiens
Source: miEAA, NPInter mature

microRNAs (32):
hsa-miR-3199, hsa-miR-6088, hsa-miR-4300, hsa-miR-1306-3p, hsa-miR-200b-5p, hsa-miR-19b-1-5p, hsa-miR-1470, hsa-miR-323a-3p, hsa-miR-4307, hsa-miR-143-3p, hsa-miR-19a-3p, hsa-miR-186-3p, hsa-miR-1269a, hsa-miR-3202, hsa-miR-151a-3p, hsa-miR-920, hsa-miR-4770, hsa-miR-129-5p, hsa-miR-1288-3p, hsa-miR-3136-5p, hsa-miR-3185, hsa-miR-3143, hsa-miR-19b-2-5p, hsa-miR-3121-3p, hsa-miR-212-5p,
hsa-miR-543, hsa-miR-3169, hsa-miR-375-3p, hsa-miR-493-3p, hsa-miR-3117-3p, hsa-miR-548c-3p, hsa-miR-4290
